Term: Chediak-Higashi syndrome
Species: Homo sapiens
Database: DISEASES (Jensen lab), knowledge channel; confidence from 1 to 5
Description: A syndrome characterized by oculocutaneous albinism, immune deficiency, coagulation deficiency and neuropathy and that has material basis in homozygous or compound heterozygous mutation in the lysosomal trafficking regulator gene (LYST) on chromosome 1q42.
Identifier: DOID:2935
Synonyms: Chediak - Steinbrinck anomaly; Chediak-Steinbrinck-Higashi syndrome; CHS; Chédiak-Higashi syndrome; neutropenia and hyperlymphocytosis with large granular lymphocytes; oculocutaneous albinism with leukocyte defect
Parent terms: is a autosomal recessive disease; is a phagocyte bactericidal dysfunction; is a Syndromic Oculocutaneous Albinism; is a Hereditary Autoinflammatory Diseases

Genes annotated directly (1):
- LYST (lysosomal trafficking regulator): confidence 5, MedlinePlus
